# median fin fold

Organism: Danio rerio
Source: ZFIN single-gene phenotypes, by affected structure or process
Aspect: zebrafish anatomy

Surface structure that will develop into one of the median fins.  Extends from dorsal surface of fish, caudal to the 8th somite, to the ventral surface ending at the caudal side of the  vent.

Genes whose perturbation gives this phenotype (46):
- acvr1l (activin A receptor, type 1 like): (hypoplastic) acvr1l<tm110b/tm110b> ZDB-PUB-970210-21
- adamts3 (ADAM metallopeptidase with thrombospondin type 1 motif, 3): (morphology) WT + CRISPR1-adamts3 + CRISPR2-adamts3 + CRISPR3-adamts3 + CRISPR4-adamts3 ZDB-PUB-220519-10
- apc (APC regulator of WNT signaling pathway): (laminin complex increased amount) apc<zf134/zf134> ZDB-PUB-141219-13; (epithelial cell proliferation decreased occurrence) apc<zf134/zf134> ZDB-PUB-141219-13
- bmp1a (bone morphogenetic protein 1a): (undulate) bmp1a<tm317a/tm317a> ZDB-PUB-120410-3; (undulate) bmp1a<tp207/tp207> ZDB-PUB-970210-21; (undulate) bmp1a<th42/th42> ZDB-PUB-970210-21; 12 more
- bmp2b (bone morphogenetic protein 2b): (hypoplastic) bmp2b<ta72a/+> ZDB-PUB-970210-21; (hypoplastic) bmp2b<tc300a/tc300a> ZDB-PUB-970210-21
- ca5a (carbonic anhydrase 5a): (collapsed) ca5a<hu8653/hu8653> ZDB-PUB-120706-2
- chrd (chordin): (increased amount) WT + MO1-chrd ZDB-PUB-110214-36; (duplicated) chrd<tm84/tm84> ZDB-PUB-970210-21; (duplicated) chrd<tt250/tt250> ZDB-PUB-970210-21
- col1a1a (collagen, type I, alpha 1a): (undulate) col1a1a<tt281/tt281> ZDB-PUB-970210-21; (undulate) col1a1a<tt281/+> ZDB-PUB-120410-3; (decreased size) AB + MO2-col1a1a ZDB-PUB-110425-4; 2 more
- col22a1 (collagen, type XXII, alpha 1): (decreased size) col22a1<j131/j131>; y1Tg/y1Tg ZDB-PUB-090616-31; (decreased size) y1Tg + MO3-col22a1 ZDB-PUB-090616-31
- col2a1b (collagen, type II, alpha 1b): (decreased size) AB + MO1-col2a1b ZDB-PUB-110425-4
- elf3 (E74 like ETS transcription factor 3): (morphology) AB + MO2-elf3 ZDB-PUB-221118-3; (fibrillar collagen trimer disorganized) AB + MO1-elf3 ZDB-PUB-221118-3; (fibrillar collagen trimer disorganized) AB + MO2-elf3 ZDB-PUB-221118-3; 1 more
- fbn3 (fibrillin 3): (attenuate) fbn3<gw1/gw1> (AB) ZDB-PUB-081001-6; (attenuate) fbn3<gw1/gw1> + MO1-fbn2b (AB) ZDB-PUB-081001-6; (attenuate) AB + MO1-fbn2b ZDB-PUB-081001-6; 2 more
- fndc3a (fibronectin type III domain containing 3A): (decreased amount) fndc3a<wue1/wue1> ZDB-PUB-190919-7; (decreased width) fndc3a<wue1/wue1> ZDB-PUB-190919-7
- fras1 (Fraser extracellular matrix complex subunit 1): (degenerate) fras1<te262d/te262d> ZDB-PUB-110523-11; (blistered) fras1<tm95b/tm95b> ZDB-PUB-150626-2; (blistered) fras1<te262d/te262d> ZDB-PUB-110523-11; 15 more
- frem1a (Fras1 related extracellular matrix 1a): (degenerate) frem1a<tg308b/tg308b> ZDB-PUB-970210-21; (cell circular) frem1a<tb233b/tb233b> ZDB-PUB-970210-21; (rough) frem1a<tb233b/tb233b> ZDB-PUB-970210-21; 32 more
- frem2a (FRAS1 related extracellular matrix 2a): (blistered) frem2a<ta90/ta90> ZDB-PUB-100427-24; (blistered) WT + MO1-frem2a ZDB-PUB-100427-24; (epidermis morphology) frem2a<ta90> ZDB-PUB-970210-21; 2 more
- frem2b (FRAS1 related extracellular matrix 2b): (blistered) WT + MO1-frem2b ZDB-PUB-100427-24
- furina (furin, paired basic amino acid cleaving enzyme a): (blistered) furina<td204e/td204e> ZDB-PUB-100427-24
- grip2a (glutamate receptor interacting protein 2a): (blistered) WT + MO1-grip2a ZDB-PUB-100427-24
- hhip (hedgehog interacting protein): (increased size) hhip<tc256d/tc256d> ZDB-PUB-970210-21; (undulate) hhip<tc256d/tc256d> ZDB-PUB-970210-21; (epithelium undulate) hhip<tc256d/tc256d> ZDB-PUB-970210-21
- hmcn1 (hemicentin 1): (edematous) hmcn1<tc8/tc8> ZDB-PUB-970210-21; (edematous) hmcn1<tr3/tr3> ZDB-PUB-970210-21; (degenerate) hmcn1<tr3/tr3> ZDB-PUB-970210-21; 46 more
- hoxa13a (homeobox A13a): (aplastic) WT + MO1-hoxa13a ZDB-PUB-090227-5
- itga3b (integrin subunit alpha 3b): (rough) itga3b<tj2b/tj2b> ZDB-PUB-970210-21; (cell circular) itga3b<tj2b/tj2b> ZDB-PUB-970210-21; (malformed) WT + MO1-itga3b ZDB-PUB-100427-24; 2 more
- lama5 (laminin subunit alpha 5): (epidermal cell positional polarity) lama5<m538/m538> (AB) ZDB-PUB-071009-13; (basement membrane punctate) lama5<m538/m538> (AB) ZDB-PUB-071009-13; (adherens junction composition) lama5<m538/m538> (AB) ZDB-PUB-071009-13; 8 more
- lrp4 (low density lipoprotein receptor-related protein 4): (increased amount) AB + MO1-lrp4 ZDB-PUB-181018-5; (blistered) li1Tg + MO1-lrp4 ZDB-PUB-181018-5; (degenerate) li1Tg + MO1-lrp4 ZDB-PUB-181018-5; 1 more
- mctp2b (multiple C2 domains, transmembrane 2b): (structure) AB + CRISPR1-mctp2b + CRISPR2-mctp2b + CRISPR3-mctp2b ZDB-PUB-200201-3
- mpzl2b (myelin protein zero-like 2b): (morphology) WT + CRISPR2-mpzl2b + CRISPR3-mpzl2b + CRISPR4-mpzl2b + CRISPR5-mpzl2b ZDB-PUB-220519-10
- mtm1 (myotubularin 1): (degenerate) mtm1<zf711/zf711> ZDB-PUB-220720-7
- nrg2a (neuregulin 2a): (anatomical margin protruding) nrg2a<mn0237Gt/mn0237Gt> ZDB-PUB-150626-2; (morphology) nrg2a<mn0237Gt/mn0237Gt> ZDB-PUB-150626-2; (anatomical margin increased thickness) nrg2a<mn0237Gt/mn0237Gt> ZDB-PUB-150626-2
- parp3 (poly (ADP-ribose) polymerase family, member 3): (immature) WT + MO1-parp3 ZDB-PUB-110131-18; (structure) WT + MO1-parp3 ZDB-PUB-110131-18
- plk1 (polo-like kinase 1 (Drosophila)): (apoptotic) WT + MO2-plk1 ZDB-PUB-100621-32
- prdm1a (PR domain containing 1a, with ZNF domain): (decreased length) prdm1a<tp39/tp39> ZDB-PUB-970210-21; (increased thickness) prdm1a<tp39/tp39> ZDB-PUB-970210-21; (deformed) prdm1a<tp39/tp39> ZDB-PUB-970210-21; 1 more
- ptch1 (patched 1): (epithelium undulate) ptch1<tj222/tj222> ZDB-PUB-970210-21; (undulate) ptch1<tj222/tj222> ZDB-PUB-970210-21; (increased size) ptch1<tj222/tj222> ZDB-PUB-970210-21; 3 more
- robo1 (roundabout, axon guidance receptor, homolog 1 (Drosophila)): (morphology) WT + CRISPR1-robo1 + CRISPR2-robo1 + CRISPR3-robo1 + CRISPR4-robo1 ZDB-PUB-220519-10
- rspo2 (R-spondin 2): (decreased height) rspo2<js201/js201> ZDB-PUB-141203-53; (degenerate) rspo2<js201/js201> ZDB-PUB-141203-53
- slc2a1a (solute carrier family 2 member 1a): (morphology) WT + MO1-slc2a1a ZDB-PUB-060323-23; (morphology) WT + MO2-slc2a1a ZDB-PUB-060323-23
- smad1 (SMAD family member 1): (cellular quality) WT + MO1-smad1 ZDB-PUB-110316-14
- smad5 (SMAD family member 5): (hypoplastic) smad5<dty40/+> ZDB-PUB-970210-21; (hypoplastic) smad5<dti216c/+> ZDB-PUB-970210-21; (hypoplastic) smad5<tx223/tx223> ZDB-PUB-970210-21; 2 more
- spint1a (serine peptidase inhibitor, Kunitz type 1 a): (degenerate) spint1a<hi2217Tg/hi2217Tg> (AB) ZDB-PUB-070924-4; (morphology) spint1a<hi2217Tg/hi2217Tg> (AB) ZDB-PUB-070924-4; (morphology) AB + MO2-spint1a ZDB-PUB-070924-4; 3 more
- sufu (suppressor of fused homolog (Drosophila)): (increased size) sufu<tm146d/tm146d> ZDB-PUB-970210-21; (undulate) sufu<tm146d/tm146d> ZDB-PUB-970210-21; (epithelium undulate) sufu<tm146d/tm146d> ZDB-PUB-970210-21
- szl (sizzled): (duplicated) szl<tz209/tz209> ZDB-PUB-970210-21; (duplicated) szl<tm305/tm305> ZDB-PUB-970210-21
- tll1 (tolloid-like 1): (hypoplastic) tll1<tm124a/tm124a> ZDB-PUB-970210-21
- trim33 (tripartite motif containing 33): (rough) trim33<tc239b/tc239b> ZDB-PUB-970210-21; (rough) trim33<ty57/ty57> ZDB-PUB-970210-21; (edge shape) trim33<tc239b/tc239b> ZDB-PUB-970210-21; 13 more
- tut: (hypoplastic) tut<tg30/tg30> ZDB-PUB-970210-21; (perforate) tut<tg30/tg30> ZDB-PUB-970210-21
- uba2 (ubiquitin-like modifier activating enzyme 2): (spatial pattern) uba2<nni101/nni101> (AB/TL) ZDB-PUB-210528-4
- unm_t30856: (degenerate) unm_t30856<t30856> (TU) ZDB-PUB-060606-1

Further genes annotated to more specific terms (39):
- acd (ACD shelterin complex subunit and telomerase recruitment factor)
- ap1g1 (adaptor related protein complex 1 subunit gamma 1)
- ap1g2 (adaptor related protein complex 1 subunit gamma 2)
- apela (apelin receptor early endogenous ligand)
- atp1b1a (ATPase Na+/K+ transporting subunit beta 1a)
- atp6v1e1b (ATPase H+ transporting V1 subunit E1b)
- bmp4 (bone morphogenetic protein 4)
- bmpr1aa (bone morphogenetic protein receptor type 1Aa)
- bsd
- cdh2 (cadherin 2, type 1, N-cadherin (neuronal))
- cdipt (CDP-diacylglycerol--inositol 3-phosphatidyltransferase (phosphatidylinositol synthase))
- cep55l (centrosomal protein 55 like)
- clint1a (clathrin interactor 1a)
- clocka (clock circadian regulator a)
- cpt
- dag1 (dystroglycan 1)
- fcho1 (FCH and mu domain containing endocytic adaptor 1)
- fcho2 (FCH and mu domain containing endocytic adaptor 2)
- fzd2 (frizzled class receptor 2)
- gpc4 (glypican 4)
- iqck (IQ motif containing K)
- klu
- max (myc associated factor X)
- mgaa (MAX dimerization protein MGA a)
- myo5b (myosin VB)
- nphp1 (nephronophthisis 1)
- perp (p53 apoptosis effector related to pmp22)
- piezo1 (piezo type mechanosensitive ion channel component 1 (Er blood group))
- piwil2 (piwi-like RNA-mediated gene silencing 2)
- plod1a (procollagen-lysine, 2-oxoglutarate 5-dioxygenase 1a)
- slc40a1 (solute carrier family 40 member 1)
- smad4a (SMAD family member 4a)
- sox9b (SRY-box transcription factor 9b)
- tbx16 (T-box transcription factor 16)
- tob1a (transducer of ERBB2, 1a)
- unm_t30922
- unm_t30924
- zdhhc13 (zDHHC palmitoyltransferase 13)
- zmynd11 (zinc finger, MYND-type containing 11)

Identifier: ZFA:0000040
Parent terms: is a surface structure
Child terms with annotated genes: fin fold actinotrichium (5); dorsal fin fold (4); apical ectodermal ridge median fin fold (1); ventral fin fold (56)
